CDK7 (cyclin dependent kinase 7) (part 1 of 5)
Homo sapiens, GTRD 20.06

Method: at least one ChIP-seq meta-cluster of the factor in the promoter, -1000 to +100 bp from the transcription start site

Bound genes (13685):
LINC01821, FAAP24, RPL31, SPAG8, ANKRD39, ENSG00000270344, BMP1, PCSK7, GPALPP1, FBXO15, CEP126, SEC22A, FLJ30679, ENSG00000171570, CPS1, EIF3L, ARF4, INTS6L-AS1, SLC35A3, EPDR1, E2F7, YBX3, STAT3, COX7CP3, NEK7,
CTDSP2, STXBP3, KIFC1, EIF3M, CPLX1, PALB2, RSPH1, ITGAV, RPLP2P4, MIR99AHG, RPL13, GALNT18, AC008572.1, METTL9, RICTOR, PIK3C2A, CEP44, TEX9, TRAIP, MRPL20-AS1, FAM111A, ANAPC15, PXMP2, NDRG3, RPL38,
PHLPP2, CHM, SPTB, LRRD1, TAF9, NCAPG, CARHSP1, STEAP1, AL365356.1, CHCHD10, FAM199X, LINC02572, RRS1, FANCD2, CKMT2-AS1, PHKA1, ZDHHC24, NEMF, AC090587.2, FAM131B-AS2, SNORD54, ENSG00000248925, FXYD2, ZYG11B, STAG3,
SPSB3, FCSK, RAB11FIP1, SCPEP1, TRAT1, ENSG00000229388, ENSG00000260608, AC009126.1, MISP3, MIR762, CCT3, SFXN1, SLX4, MON1B, TECTA, BTBD8, CHD8, SNX25, CCT2, SSB, TEX264, LOC105370061, GSPT1, IGFBP2, ENSG00000260081,
AC019254.1, RECQL4, TMEM237, ARMC7, NPL, SMTN, ENSG00000274086, C1orf50, UBA52, VPS26BP1, ENSG00000267280, WDR45B, SNORD49A, AC084018.2, MIER3, HYOU1, PDS5B, GAPDHP49, AL079304.1, ZFYVE27, DGCR6L, NCKAP1, ARB2A, SMKR1, DEPDC4,
XRCC3, PNKP, COPZ1, TRIM26, NTAQ1, AC008543.5, Z93241.1, TLK1, SLC16A10, VDAC3, ZNF248, POMGNT2, CCNE1, GET4, SNRPE, INCA1, GPRC5B, TTC7B, GGA3, ENSG00000277460, TXLNG, RGL4, AURKA, RTN2, GAS1RR,
NDUFAF6, ARID1A, MKNK1, MKRN1, ZNF8-ERVK3-1, CSGALNACT2-DT, GLS, GALT, PDE6D, ARPC2, ALKBH4, MAK16, MPHOSPH10, CCDC61, LOC105370921, PTGES2, SRP14-DT, CRIP1, LMO7-AS1, DSCAML1, IER3, CCND2, ZNF586, ZNF566-AS1, SRSF10,
GDI2, GTF3A, KLF2, NIFK, FBXL19-AS1, MINK1, ENSG00000253669, EXOSC9, TBC1D1, HIVEP3, RECK, NARF-AS2, MAP2K5, MED29, BTNL9, UFD1, AC017100.1, ZNF823, SHFL, GTF2A2, CXorf38, DNAJC10, DHRS1, AIRIM, ENSG00000281010,
MAST3, VDR, MAN2B1, ARSG, ZNF26, MED27, KLHL6, MRPL22, SRSF2, MATR3, SETD5, TMEM230, GK, LOC105370941, KRABD4, CAMTA1, DDX28, AL024474.2, TONSL, USP8, NQO1-DT, NOB1, PUM1, SEC61G, PSMD14,
UTP14A, SMARCE1, MYC, LINC03015, MEF2D, PDIA4, SIPA1, HNRNPR, CCDC174, LYST, PANK1, SLC39A9, ANKHD1, HDHD5-AS1, MIS18BP1, ANXA6, TAX1BP3, SON, HELB, RAB3D, ATP1A1, PRELID3BP5, ATP5MC3, PAGR1, COA3,
APEX1, WASF3, HSD17B1-AS1, DENND5B, CYB561A3, ID1, DIS3L, ENSG00000260018, LINC01600, TPD52L2, KIAA0753, IL23A, NAXD, TRMT10C, AC105180.1, TAF1C, TOR1A, VIPAS39, CFAP58-DT, RNVU1-23, AP000347.2, ZSCAN16-AS1, FGFR4, SNX4, ACOX1,
CHRNA7, ENSG00000260213, LINC01572, CASP10, HYCC1, OGG1, IL18RAP, FLAD1, ACTR3C, RNF138, ARL6IP5, DUSP1, CSNK1A1, KLC2, AC087623.2, MAP2K6, IRF2, TLE4, MND1, DAG1, FAM21EP, TBC1D23, HROB, ENSG00000244301, ZBTB42,
TNIP1, ENSG00000274760, OSTF1, CTPS1, EOLA2, ANKRD6, ALOX12B, MCC, PPP2R5E, PRDX4, PRKAR2A, ENSG00000259685, TTC14, CPLANE1, DPM2, DDX59, MTR, GNAO1, ENSG00000226314, SNUPN, MRPL44, CCDC82, PSMB8-AS1, ENSG00000256073, MIR4258,
ENSG00000267179, CCS, TBCCD1, RPS12, TSEN54, HEATR3, CNPPD1, CKAP5, CHPT1, NUDT22, IFITM1, ZNF391, MTMR2, SIRT6, MYO18A, ZC3H4, FHOD1, PKNOX1, ZNF181, PSME2, PRPF31, CAP1P2, AL023881.1, FHIP1A, TPMT,
INTS12, CMTM6, ERFE, DENND5A, CMTM7, ERO1B, TTC24, UBE2E2-DT, CCL3L3, SCP2, RIPK1, ZMIZ1, SCO2, ENSG00000243024, ENSG00000235237, ENSG00000259943, TMEM267, CCT7, UTP18, C1orf159, AC005229.4, AC012150.1, LOC124903852, SYNJ1, LINC02569,
GMPS, TRAF5, NDUFV2-AS1, ZNF37A, PEX39, RNF121, TBCEL, ENSG00000258881, ANKRD36B, MCTP1, GMPPA, C3AR1, CDK10, AL162231.2, ICAM2, ARIH1, AGO3, DNAJC2, C17orf58, TPGS1, CCAR2, ITGB2-AS1, LRP11, LYSMD3, EEPD1,
TRAV8-6, SPCS1, RTRAF, RIOK1, ENSG00000223473, ENTR1, PCGF1, ENSG00000228485, LINC02168, PGM2L1, ABCB8, ZNF512B, SPCS2, MCCC2, EGLN2, POMT2, MIR3199-2, PREP, SLCO4A1, AL008635.1, ENSG00000186301, ZKSCAN1, DGKE, TMEM123, ENSG00000111850,
CPT1A, STAG3L5P, LINC02166, DHDDS, CIITA, CASP8AP2, TBPL1, CBX1, NBN, LIG1, ZNF426, H2AC12, RPLP2, DENND10, MCOLN1, NCBP2AS2, ATRNL1, RAB11A, DUSP4, AC126696.1, RUSC2, MLF2, GARNL3, PSME3IP1, TOM1L1,
ATP2C1, CEACAM21, RNF185, ZNF426-DT, TBC1D17, ESD, HERPUD2, BMS1, SOCS1, PARG, TTC23, AC008738.1, ENSG00000279063, VARS1, ENSG00000111671, NOLC1, TEX10, S100A11, HEY2-AS1, MIR5188, RAB13, ETS1-AS1, CALCRL, EXTL3, BRIX1,
MPST, ENSG00000214559, ECHDC1, CEP20, RP9, TMEM106A, CPB2-AS1, ADAP2, AKR1A1, TAB2, SPRY1, SNHG11, CTTN, ZNF292, PSIP1, PBK, MMACHC, CKLF-CMTM1, PSMB7, SSH1, ZNF774, TNPO3, POLR1HASP, SAP18, SIAE,
SELENOW, DUSP28, TSNAX-DISC1, OTUD5, ZBED1, SARAF, VHL, PIAS1, PHIP, FAM184A, ZNF695, KCNJ2, SEPTIN7-DT, IFNGR1, TMEM25, DPP8, ADGRE3, LTN1, SNAI3-AS1, GID8, TRIM25, U7, RPL37A-DT, AREL1, UQCRB,
CNDP2, LMLN, SIRT5, RPE, SRRM3, ATAD1, ZNF436, TRIO, PTDSS2, PPA2, CEP76, ABHD6, UBE2H, ENSG00000255508, TRIM27, CAP1, AC096711.2, FAAP20, SYNJ2, CDK4, SNORA24, PAXIP1-DT, TRAPPC4, ZNF419, KMT2D,
WDR77, SEPSECS, SMYD4, MRPS30-DT, LINC02391, BCAT1, S100A2, TBC1D10A, PPM1A, AC008750.5, MRPL27, DNAH14, WIPF1, C6orf120, CCNYL1, ZNF776, SLC41A3, TMEM67, AC068205.2, UFD1-AS1, MAP4K2, Z94721.1, IL6R, POLR2J3-UPK3BL2, LCA5L,
RPS6KA3, AC080078.1, LINC01132, CTSF, ARL8B, CIB1, MYO9B, GPATCH11, AC233280.1, CDCA8, NDUFB1, ENSG00000248161, SUGT1P4-STRA6LP, PDXP-DT, RPS10P22, FNDC11, SNORA78, RNU5E-1, BTAF1, RPL10P15, PARAIL, RBM42, CHCHD7, MIR6068, CDRT15P3,
KDM7A-DT, MYL11, KDM1B, SPRY4, DOCK7-DT, COX11, DDX10, ZFP37, AC010504.1, NIP7, SPACA6, ARHGAP17, SF3B3, MTTP, SCN8A, C6orf89, ZNF516, RABEP2, NOP2, AP1S1, OSGEP, ARPC4, KCNN4, NDUFA6, CDKL3,
GOLGA7, JKAMP, NUSAP1, ENSG00000266969, CBR4, TUBA1B, NTN1, CREB3L4, LCDR, PPP1CA, CFAP57, FIG4, SCARNA16, ZFAND2B, WDR7, KIF27, GAMT, MAP3K12, PRR4, ZNF549, TBC1D32, DYNLT1, GTF2IP12, SLC2A8, MFN2,
SLC35A4, PARD6A, LOC124901355, DDHD1, ZC3H13, FMC1-LUC7L2, POLR3H, KCTD9, LRR1, AP3S1, PFKP, DACT3, CENPO, POLR1E, HSPA1B, MAP3K11, PSME1, ZNF2, CACNB3, SIX6, P4HA1, ZBED11, LRRC47, TCF4, ILF3,
SOX12, SLC30A1, HIGD2A, MRPL45, MED1, DCUN1D2, VMAC, RNASEH2A, UROD, BORCS8, SNHG17, SLC10A3, TEDC1, FBXL8, MIGA2, AL138995.1, CD1E, ARAP1, POMGNT1, PRORSD1P, AC007952.4, SRD5A1, ENSG00000238287, SNRPG, SNX30,
NDC80, BFSP1, MTMR9, CBLL1, NEDD8, PIERCE1, EIF2AK4, IREB2, ENSG00000277966, CMPK1, POLA2, AGBL5, GPKOW, ZNF561-AS1, NHLRC2, PUDP, PANK1-AS1, BMAL2, PSMC6, MTDH, ANXA2R, ELMOD2, THAP7, BMPR2, CCNC,
AC009570.1, ATP6V1C1, ENSG00000258446, ENSG00000283403, GTSE1-DT, COG7, ATP11A, MIR142HG, AKT1S1, ARHGAP42-AS1, SAXO1, ENSG00000266202, ANXA5, INF2, ENSG00000225851, GEMIN7, CDON, ENSG00000236327, ENSG00000235214, AC074050.2, ENSG00000249216, MTCL1, ELMOD3, ZNF597, ZBTB34,
TRBV12-2, APLP1, ZNF530, PIM3, PKIG, TPST2, ENSG00000283549, RNPEPL1, IBA57-DT, RPL36A, MPND, LINC03050, KLF2-DT, DRAXIN, ETNK2, MDH1B, LOC105370645, HDAC1, MELK, LINC01550, GBA1LP, CASD1, MIR638, RBFA, ZNF611,
TMEM223, MRPS9, ENSG00000279691, EEF2K, ENSG00000133961, ZNF85, AAMDC, LRRC24, SCAF11, BBX, ACAP3, KRCC1, ST3GAL1, SH3PXD2A, CEP250, ZNF350, MXD1, TRAF3IP3, C12orf75, STX6, POLQ, AL662844.4, ZDHHC18, RRN3P1, LYRM9,
LOC101929566, DENND4C, CFAP410, FUOM, NBEA, SNX6, ABCF1, GATD1-DT, C16orf95, GAS5, GPBP1, ZNF273, G3BP2, ATR, SS18L2, DLG4, AC008897.2, SIN3B, PTCH1, AC005779.2, FERRY3, TTC13, ITPR1, FBXL18, TRMT13,
PIK3C3, FHL1P1, STUB1, GPSM3, ZFP30, AC084125.1, FGF14-AS2, PABPC1, CHMP1A, EMILIN2, KDM5D, PPP6C, DYNLT2B, MKRN3, NMNAT1, DLX2-DT, ENSG00000231703, PLEKHM1, CD84, UBE2J1, GPRIN1, LINC02985, IFT88, BSG, ERO1A,
DBP, TDRD7, PRPF38A, MLST8, DIXDC1, TMEM138, ENSG00000281873, H2BC17, ENSG00000259354, RNF7, ENSG00000272741, OSER1-DT, RPP30, NBEAL1, RNF216P1, OASL, ENSG00000273049, UBE2N, RNA5SP60, EPN2-AS1, SOX6, MAP1S, EIF2B2, DAP3, SGF29,
ENSG00000282840, LOC107986277, PTPN7, MAN2C1, EIF2B4, ENSG00000264187, XRCC5, R3HCC1, PAK2, ZSCAN23, SPNS3, PDZD11, ACTR6, DLG1-AS1, DGCR8, SASS6, ITGB5, THBS1, DPP9, TMEM244, SRP54, MTX1, THRA, CDC42SE2, RALBP1,
SAPCD2, CCDC120, LETM2, TMCO6, STX12, R3HDM2-DT, HMGN1, SPRYD4, AC016738.1, NAT10, AL512598.1, COG6, PRORP, YIPF1, LIMD2, AFMID, TRBJ1-5, ENSG00000223475, RBM17, ZNF75D, SPHK2, ZNF546, KCNJ5-AS1, RNASEH1, GOSR2,
PSMF1, HSD17B12, URM1, SEMA4D, CABLES1, ENSG00000257155, ENSG00000228015, MRPL10, UNC50, SFI1, RER1, LNCTAM34A, ZNF70, LINC01366, ADPRM, SOCS7, CRTAP, TPTEP1, MEA1, ENSG00000275674, ZNF18, PPM1N, RILPL2, NPAS1, MIR4423,
ENSG00000163602, SMC1B, PIGH, NAAA, NXF1, C17orf100, LRRC46, ENSG00000270149, CAPN14, UBR4, TRAPPC2B, PER2, AFG2B, AC135178.4, CLEC4OP, MIR607, CCDC136, CCNL1, LRCH1, TACC1, R3HDM1, EEF1AKMT2, CPPED1, ENSG00000227492, FARSA,
HARS2, H3C9P, ENSG00000255790, POFUT1, DCAF16, NFATC3, RFC5, LPCAT3, AL672277.1, H2AC7, GNL3, HIGD2B, GLI4, ENSG00000230641, AC010761.5, MYLK, MCU, SPESP1, PIGM, CSTPP1, LIPJ, AL592494.2, TSPAN5, PDCD2L, MAVS,
SLAIN2, DLAT, GALNT12, TADA2A, FAM193A, SLC35E3, LAX1, FOXM1, SRPK2, RNU6-2, AC115618.1, PTAR1, ZNF175, CZIB, SWI5, CAPRIN2, RRP7A, ZNF213, POLR2H, PEX7, ATP6V0A1, ING1, CRACR2A, TMEM263, TRIM23,
ANKS3, ENSG00000214222, AHI1-DT, TAF5, FLVCR1, HEXIM1, AC135050.5, RPS27, Telomerase-vert, PPIF, PBX3, SLC50A1, YAF2, DAP-DT, ZNF462, CYRIB, ENSG00000255507, DSE, MMD, CREBRF, NQO1-AS1, CLU, LIMCH1, YRDC, SLC12A2,
GYS1, LRRC57, ENSG00000272524, DCAF1, ACTN3, TAOK2, RNU6-808P, TBC1D13, ZNF711, FANCB, ATE1, ALG10, IGF2BP3, ZNF93, RMRP, TNFRSF17, SCLT1, JUN, HYLS1, LMTK3, RRP9, GMPPB, RPS15, ENSG00000227835, ACSL3,
DEDD, DUS2, GON7, NUDT8, AC125494.1, DNAJC27, ENSG00000250644, AL139412.1, CRNKL1, RWDD3, COL16A1, LINC03009, AC003101.2, CD2, BCL10, ZNF22-AS1, NCOA3, LOC124904795, UBE2R2, ZNF235, HSPH1, GARIN5A, UVSSA, ZNF24, LOC105372430,
ENSG00000228956, DTX3, TAFAZZIN, ZNF687, FBXO34, SNX18, MAML2, SVIL, SLC7A5P1, DUSP3, ENSG00000236107, C20orf96, ENSG00000263620, ENSG00000256407, NHSL1, RPL14, RUVBL1, ENSG00000215154, UTP25, RALGAPA1, LAMP3, LINC02273, SAP130, AC007384.1, ENSG00000274269,
ZNF518B, TRAV17, TSR2, ARHGAP40, AC074032.1, ZNF791, C1orf74, BMP4, TMEM18-DT, C2, ATP6V0E1, RAD17, ENSG00000229970, LOC124909376, LINC02851, GLO1, LINC01808, AF129075.2, NUTM2A-AS1, ASS1, MAPRE3, ACTR5, ENSG00000274874, SLC37A3, STARD6,
C1QL4, C1orf21-DT, NUP42, ZNF771, CASZ1, SLC38A9, ATAD3A, NDUFA2, ENSG00000260572, ITGB1-DT, TMED7, WASHC4, SLC46A3, CCHCR1, ACSS1, AFG3L1P, DDX42, SMARCAL1, H2BC16P, SLC66A1, AC090607.5, KREMEN1, ENSG00000276116, NT5C2, PPP2R3B,
CDH13-AS2, DCTN1, RNA5SP283, EHHADH, HNRNPUL2, LINC02800, GCH1, ZNF837, ZNF317, SLC25A1, PSMA6, MEMO1, H2BC4, NAB2, ENSG00000237786, ATP5F1A, VPS35L, GPC6, NFATC4, AC098934.4, ARRDC4, AC007686.2, SLCO3A1, LARP1, PML,
MIR3178, SEC23IP, TDP1, ENSG00000279879, ALKBH1, ENSG00000280233, BMF, ATOSB, ZFAND3, ENSG00000279306, CARNMT1, DOK2, SERPINB8, H1-5, ENSG00000166272, ARRDC3, RIC8A, GOT2, SNRPB2, SNORA9, FAM227B, FZD3, OSBPL9, NDUFS5, TMX4,
KCMF1, VAMP4, MASTL, ENSG00000256950, TIPE2, RPL37, NOSIP, RFTN1, MRPL17, JSRP1, BAZ2B, TLNRD1, BTBD1, ENSG00000235021, SNHG33, ATP1B2, DCP1B, EPHB1, EIF2S3, SIL1, SNHG3, PITPNC1, ITGA9, EVI5L, PARD6B,
TMEM258, CLBA1, STK11, PEA15, MMUT, SPIN2B, CHRAC1, URI1, ENSG00000280417, VRK3, NOP14, ST6GALNAC6, CPAP, CIBAR1, NUDT7, RPS19, CEP78, UBFD1, AC069185.1, HSPA5-DT, CENATAC, LINC01215, ZNF414, RACK1, GRK6,
CST3, RHOT1, PNCK, MAGEH1, TMEM131, FBXL17, FBLIM1, TAGAP, TTC5, NOP16, TCF12, TTLL6, PXMP4, CETN3-AS1, ZRANB2, PCLAF, TMEM132B, AC009720.1, SKA1, FAM216A, ENSG00000272822, ZDHHC9, SPC25, RRP15, LAPTM4A,
C8G, CENPI, ALDH1L2, ACTR1A, CEP57, ITGA9-AS1, RFX3, COX6B1, CAPRIN1, DDX5, RO60, ANGEL1, ENSG00000203761, MSL1, GLRX5, TMED10, DPH6-DT, PAFAH1B1, ATXN7, AKTIP, KRABD3, SLC39A14, ITM2C, DAXX, AL132801.1,
HES1, MPZL1, LOC124904613, APEH, DYNC2I1, AL596094.1, VIM-AS1, DCAF8, SLC52A2, ENSG00000233396, ENSG00000215067, AP003119.1, THOC7, ING2-DT, TAMM41, POLB, CASC2, ENSG00000204060, ENSG00000233246, SREK1IP1, AL020997.2, TMPO, RAE1, BRSK1, GRIN2C,
DTYMK, MSH3, NKAP, GS1-24F4.2, PIH1D1, PMS2, ZNF321P, CDC123, PRDM2, SERINC1, TBCD, VAMP3, VPS33B, MAP9, RCBTB1, PEX13, FYTTD1, LINC01623, NAPG, ENSG00000233405, PAPOLA, ZMIZ2, LDC1P, PWWP3A, USP13,
ENSG00000272259, CHMP4A, ZNF620, BRI3, PPARGC1B, AC022916.1, CCDC71, P4HTM, POLR2M, UXS1, TNFRSF12A, TRIM14, PDZD7, LINC01569, ENSG00000270982, RAD51AP1, C5orf34, PTHLH, ENSG00000180071, SPATA2L, MBOAT1, PCCB, HRAS, EFHD2, CCDC116,
TMEM120A, ENSG00000225745, PIN1-DT, RRP1, METTL14, ETNK1-DT, AAK1, RN7SL525P, FAM13A, ARFGEF1, SNW1, FAHD1, ENSG00000279602, LOC124902453, DNAJB5, AL354892.1, HNRNPA1, G3BP1, AL139384.2, BDH1, OSR2, ENSG00000259827, PPP2CA, CCDC150, NHLRC3,
VPS26A, ATXN2-AS, ENSG00000229539, ZNF511, CDKN1C, MTFR2, RCOR3, WHRN, PYGB, LINS1, EIF3F, NARF, AKAP11, AC092171.4, TRPC1, IMPDH1, STT3A, LINC03051, ENSG00000224988, PRPS1, ZCCHC4, URB1, CCZ1B, NEURL2, LYPLAL1,
FLT3LG, XPO1, EI24, Z98752.4, TIMM8B, ZNF852, ADAMTS10, RN7SL524P, STAG1, RTN4RL2, CYB5B, CTTNBP2NL, SLC8B1, TNRC6A, BTF3, AC092944.1, ADAT2, RBM7, TNFRSF10A-DT, ABL1, FAM78B, CSNK1G3, ENSG00000214889, MBIP, ZNRF3,
ENSG00000224555, TMEM184B, ADD2, FICD, PTBP2, INKA1, IL10RB, IPO9-AS1, MAP3K3, INTS14, PRRG2, BAG3, TMEM201, ENSG00000260274, AGPAT2, JMJD8, ZNF107, PKD1P6, LPXN, ZNF775-AS1, USP37, ASCC1, CHORDC1, ENSG00000239828, CHKB,
GOLGA8B, BTN3A1, CPSF4, TMEM42, PWWP2A, FKBP11, CD47, PHF3, NECAP1, TMEM70, DRC10, DMAP1, INSR, RGL1, ZBTB1, AMMECR1, CDC25C, LRP3, ITGB3BP, C8orf33, HEATR5A-DT, TRABD-AS1, AC012368.1, CHLSN, ITFG2-AS1,
UBA6, ATP2A3, MED6, BSN-DT, RNA5SP21, VPS72, ENSG00000267146, IARS1, XBP1, EIF2D, CAPN5, GEMIN4, MSL3P1, TTBK2, AIMP1, WDR37, ITLN2, EID2B, ZNF800, BTN3A3, MPP1, RNU7-27P, MFNG, ENSG00000268858, AL139424.1,
ENSG00000227398, NANS, KPNA2, MIR153-1, ASPHD2, BARD1, LSR, AC004895.1, CENPS, SIT1, SPTLC3, MISFA, ZDHHC7, SLC26A2, TOX4, SNHG29, FSAF1, CAMKMT, ALG3, BEND3, ZNF562, NDST2, AL358790.1, MYL6B, PMS2P3,
JMJD7-PLA2G4B, ZKSCAN8, AL136181.1, UCK2, PLEKHM1P1, CHMP6, KRABD2, EPCIP-AS1, ITGA6, ITPR3, FZD9, ATP7A, BAZ1B, SPECC1L-ADORA2A, SEC61B, CNIH3-AS2, ATAT1, UXT, DHX8, PBLD, EMG1, NIPA2, PIGO-AS1, TTI1, ENSG00000282278,
WDR6, TPM2, RCVRN, FNDC3A, STBD1P1, ENSG00000258457, AC135782.3, SLC39A8, FBXW4, CD70, GPATCH2L, NMD3, MMP11, FADS1, SREBF1, ZNF449, SLC27A5, ENSG00000241146, AKAP5, PRF1, TSC22D1-AS1, UQCC6, KGD4, PKD1, TMED1,
ACAT1, LMNB2, LOC124900182, PPP1R3D, SNHG26, ENSG00000254027, MXD4, ROBO1, ADH5, ZNF548, CS, PRKAR2A-AS1, TCEA2, IARS2, KBTBD3, ENSG00000259053, ZNF850, LHPP, METAP2, CSRNP2, RAB8A, RUVBL2, KMT5C, IQANK1, CHAMP1,
NDUFAF8, SNORA48, AC090912.1, TTC36-AS1, LINC02615, LRIG3, MTA2, DELE1, LINC03014, PPP1R8, UBA2, BCAP29, CCDC181, BROX, HGS, ZBTB37, ENSG00000166848, LOC107985532, KLHL7, STK4, BCL2L13, SNHG10, NF1, ENSG00000244283, DUT,
ERCC6, CALR, GARS1, ZNF174, APP, TMEM156, PURG, CCDC148, ATIC, CIAO2B, WDR43, MORF4L2, UEVLD, JPT1, SATB2, NSUN3, NAGA, EED, GPI, NFE2L3, CENPU, NTHL1, RNASEK, SUSD6, INVS,
ZNF606, FIZ1, COPS4, KIFC3, H2BC21, ENSG00000263809, ATXN7L2, CTSV, LRP4-AS1, AC008115.1, M6PR, GSDMA, CTDP1, ENSG00000238166, HOXA7, CAPZA1, TNKS2-DT, OGA, TMEM177, VBP1, LRP8, FBXL9P, AL512380.2, HIRIP3, ANGPT1,
ZHX1, TTC4, VPS13D, C11orf24, SEMA6C, GRIN2A, TMTC2, ANKRA2, RTCB, SRSF7, PARP12, HPS1, APBB2, AL161937.1, KCNH1, ZNF441, SRSF6, RAP2B, MAT2A, EOLA2-DT, CBY2, HELLS, TMEM94, LRRC9, PPP1R3E,
MED28, TWNK, TMEM260, BCL2L1, AL354707.1, SNX24, DDX21, TMEM209, ENSG00000261832, RCC1L, ENSG00000223813, WDR59, VPS13B, CD96, ZNF684, MARCHF8, ENSG00000256030, SLC35F6, ATF7IP2, PPP1R3B, ENSG00000283580, MTG2, DDX52, ZFAND4, FAM89B,
CCDC57, ATG14, LINC01229, ZNF594-DT, ASPSCR1, ERP44, ARHGAP1, LINC02226, OXA1L, AL365436.2, PFKFB4, NDUFA6-DT, PPP1R37, WDR83, ILF3-DT, RFXANK, ENSG00000226912, PALLD, WDR82, HECA, METTL25, WRN, ARL8A, HSPB9, UTP11,
TSNAX, LOC105370532, TRAPPC12, ELOA-AS1, WDR81, ENSG00000225969, BLVRB, NIPAL3, NHEJ1, MTIF2, ZFC3H1, MIR4672, DLK2, MRPL30, MTREX, BEND6, ENSG00000259363, MFF-DT, NR2F2-AS1, CCDC18, BAZ2A, BLOC1S1, ENSG00000253445, AGO1, ENSG00000216331,
TBL1X, SCRIB, CHRNB1, KHDC1, PLEKHA7, ENSG00000260233, LHFPL5, GCN1, TUBG2, CCDC88A, ENSG00000256566, DGAT2, SLK, CYTH3, VTI1A, PSMC1, TTTY15, PHF19, ST3GAL3, NABP1, CABP1, GHET1, POLR2C, EEIG2, FOXP4-AS1,
SRCAP-AS1, PTCD3, FAM53B, SNORD13, AC007663.3, HMGCL, STIL, AC090957.1, BIRC3, NIF3L1, ARHGAP5, IQGAP2, LY96, ZSWIM8, TSLIG3C, AC022706.1, PPP1R21, MBLAC2, ENSG00000237021, EIF2B5, LASP1, RNU6-1, AL353622.2, NFYB, SLC22A11,
P4HB, MOB4, TSPAN14, WIPI2, FARS2, LINC01426, ENSG00000246250, SKIC2, POLG-DT, ENSG00000256646, ZNF143, LINC00173, MFSD1, SLC38A7, ALG1L9P, VAMP1, ITSN1, HMGN3, C11orf68, CCNK, MAP2K4, GORAB, RRAGB, ENSG00000257800, FOXP4,
ADGRA3, UTRN, MIR3188, STOM, UQCC1, SPATA20, SDHAF1, LRCH4, CENPB, PRPF40B, STXBP2, ACYP1, SUGP1, MKRN2, DNASE2, CALM2, UBR2, DUS3L, CYLD-AS1, LOC105372705, NRSN2-AS1, ENSG00000272525, CISH, NAMPT-AS1, DOCK10,
FANCI, ZFP1, BOLA3, UBAC1, EFEMP2, ENSG00000230555, POLR1C, RALGPS2, BRD4, XRCC6, BCL11A, EIF5A2, ENSG00000271741, NFIA, ZNF488, CHKB-DT, MAN1B1, MAP2K4P1, SPTLC2, RHOBTB2-AS1, TTC31, HACE1, WDFY3, C19orf25, CACNA1A,
C5AR1, ENSG00000273345, KIAA0513, GMPR, ANKS1A, POLE4, ZAP70, ENSG00000255992, CLN6, CDKN1A, FANCA, EDRF1, METTL2A, TRERF1, ZSWIM4, PLCXD2, DLX2, ENSG00000251209, KCNH2, BDNF-AS, BLM, NAIF1, KPNB1, RNF115, OTUD6B,
ZNF267, COMMD6, ENSG00000227813, LTBP4, SLC25A3, ENSG00000259337, IRF2BPL, ASB13, FOXK2, CENPE, RAB11FIP5, MT-TY, ENSG00000274381, NADSYN1, SEC14L2, DEPDC5, MICOS10, AC016773.1, RHOBTB3, SPRED2, ZNF264, ENSG00000267001, CORO6, GHITM, DENND2B,
WASHC5, TNFRSF10A, CDH4, PPIG, REEP6, TWSG1-DT, NFKBIA, ZNF497, ATF5, LOC101929609, POU3F2, RIMS3, SELENOM, SLC2A9, CLTB, E4F1, GATM, NCKIPSD, CREM, FLOT2, ATP9B, SLC44A1, AFTPH, HDAC10, CEP41,
KATNAL2, NDUFB6, GCAT, WDFY1, PTGR2, GYG1, OXSM, AC105137.2, CERT1, PPM1K-DT, AC018761.2, FBXO9, GEMIN2, RXYLT1, CYTIP, FLVCR1-DT, AL355472.2, INO80, INPPL1, RBM33-DT, RBM15, CEP192, CCDC71L, RABL6, TNNT2,
HSD17B4, TPCN1, RFT1, ENSG00000269028, LOC102723324, CEBPE, ICAM4, SH2B3, AC008406.3, SCAMP1-AS1, EMC8, RHPN1, ENSG00000227671, KHDRBS1, ZNF615, RPAP2, SEL1L, TMEM184C, SNHG28, CLIC4, BEGAIN, TMEM127, NIT2, ENSG00000267228, TSACC,
PSMD1, KIAA1586, NDUFB10, CROT, TAF5L, NRIP3, RNF126, FURIN, WWP2, MIR449C, PREB, DDX17, CHML, SLC25A45, RSRP1, ILRUN-AS1, TKTL1, MAPRE2, MLXIP, JRK, ITM2A, EPSTI1, EXOC2, ENSG00000280530, CEP83,
LINC01089, ABCB6, PUS7L, GSTZ1, ATAD2, CLCN5, QPCTL, DEK, FBXW11, AK3, AKAP1-DT, EPS8, AC012485.1, SLC30A6-DT, WDCP, E2F1, ZNF8-DT, ENSG00000244036, ENSG00000232104, LRRC37A5P, C6orf52, AL035427.1, PABIR1, ZNF573, AC022098.2,
WHSC1L2P, B3GNT2, ZNF445, SLC25A23, ELF3, ENSG00000226419, ACBD5, PPP1R14B, CBLB, WDR11, MMP24OS, PPTC7, PGM2, USP7, SAFB2, ENSG00000267905, AL590714.1, PDE4DIPP6, ZBTB10, CANX, SPTBN4, NLGN2, ENSG00000236514, SMOX, ZNF276,
AC018653.1, RAB3IL1, RNF139, TRIM56, METAP1D, AXDND1, RPL26P29, NCAPD3, ENSG00000265818, TMEM167B, SDE2, APBB1IP, ENSG00000226445, TACC3, COX6A1, APIP, HSPA8, TNFSF4, MYO9A, NIPA1, PNP, ADAMTS7, ZNF691-DT, SHQ1, ENSG00000279407,
COX17, ENSG00000225039, C12orf60, LRIF1, SHPK, PANK4, ACAD8, PDE7B-AS1, BUD23, TOB1-AS1, COPRS, ZNF513, AL139120.1, YES1, DNA2, SP140L, EBAG9, ZDHHC6, UTP20, ENSG00000267740, SMAP1, RANBP3, MEAF6, C18orf54, EPHX1,
ENSG00000271335, COX5A, REPIN1, YKT6, PAN2, TRAV12-1, ZNF646, TNS3, ZNF451, TIMCC, MRPL53, APBA1, ENSG00000216775, UGGT1, ZNF252P-AS1, STAP2, MRPL48, NIPSNAP2, GLIPR2, SMC4, TM9SF3, ITGA7, RDH11, SIRT2, PPP2R1A,
LINC02372, RPL22, RAB14, XRN2, ENSG00000229228, SIK2, UCP2, LOC127814295, ETAA1, HS3ST4, FEN1, ZNF286A, ENSG00000254860, PEX6, IMP3, CCDC51, LINGO1, RFX7, SH3BP5, KLF7, PRDM1, PICALM, CTBP1-DT, CD27-AS1, MGAT5B,
MIB1, VAPA, BSN, RGS12, WDR90, RPS6KA1, LRBA, FBXW7, MRPL4, RAD51-AS1, EML6, DHDH, AC114956.1, SYNGR2, TSR1, H2BC6, SLC39A1, RWDD1, H1-3, VAT1, ENSG00000196295, AL356859.1, CDKN2C, TMEM63B, KDM6B,
FKBP7, TRDMT1, JAGN1, CHCHD2, DTX4, PASK, IFT70B, MYH9, SNHG32, PALM, ARHGEF2-AS2, CNTN1, DLEU2, PIF1, PPP1R15A, KLF4, ENSG00000246877, AP001178.1, CHD9, ENSG00000254843, AJUBA, AKR1C6P, TOMM5, RBM38, TRABD,
CGB7, MYNN, SNRPA1, PINK1, SLC9A1, ADGRA2, STX7, LINC01128, VAV1, KIAA0825, LZTS2, ANAPC5, SEC22C, TRAM2, AC004839.2, HINT3, FAM50A, MBD4, HDAC5, DYNC1H1, DTD1, STT3A-AS1, FRS2, KDSR, AP000781.1,
MIR600HG, BBS4, MOB1B, MAGOH-DT, POLN, ZNF529-AS1, LONRF1, GAS6-DT, AC110285.6, IFI35, LTA4H, CST7, AC093512.1, SUCLG1, EBLN3P, SEPTIN7P13, ENSG00000270177, KLHL28, CCNB1IP1, RTCA, TGFB1, ENSG00000229947, REST, TMEM106B, EML3,
COA1, USP20, USP16, ALG8, PPP1R1C, RPL19, GALK1, SRGAP3, SMIM14-DT, ENSG00000255835, ENSG00000254427, MXI1, MAP3K5, ENSG00000235790, CETN3, RPRD2, LMNTD2, UNC119, LOC100422399, LOC124902769, SLC25A16, UBXN10, INTS4, MRPL37, VPS26C,
CCNQ, ZKSCAN2-DT, CYP4F36P, DUSP10, ENSG00000239445, COL6A4P1, AL359878.1, MED7, SAMD15, PSD4, MIR6790, RBM27, PHC3, ENSG00000233578, TBC1D8, ENSG00000224565, ANKRD40, TTLL1, NPRL2, WASF2, CCNG2, NDUFAF4, MACIR, SIPA1L1, ATP6V0E2-AS1,
ZMAT2, FEM1C, CHD7, FLYWCH2, CUL5, ZNF778, ZSCAN5A, NCKAP5L, EIF2AK3, SMG9, MFF, ENSG00000276991, TP53INP1, ENSG00000272869, SZT2, COPG1, CASC3, ENSG00000233639, ZNF780A, PAK1, MIIP, KRT8P12, AC010271.2, TFDP2, ENSG00000228624,
PLIN3, EPOR, PEPD, RBBP4, ANO6, PPP1R10, NNT, ADAMTS6, ANKRD23, TTI2, NDC1, AL513320.1, ZFP62, GABBR1, RARA, RUFY2, CDADC1, CANT1, LINC00896, SCMH1-DT, ENSG00000267858, DNAJB9, UBE2E1, ESS2, ENSG00000177738,
PLEKHM3, SUGT1, RHOF, AC023509.3, RNF227, ESCO1, NLK, SPAG7, UBE2L5, TMEM102, AP000936.1, GDF11, GAS7, AP000769.2, SNX9, CD164, SOD2, PCGF6, ZNF92, TMEM43, CCDC117, RNF11, CASTOR3P, ITM2B, RPL5,
ANKRD55-AS1, LINC00629, HHAT, AC010319.3, ZNF438, TRIP13, ADAMTS3, CORO2A, SLC2A13, SLC38A10, NOL7, TYRO3, MYO1B, LOC107984948, SFPQ, PSTPIP1, ERGIC2, DDX46, FAM221A, ZNF892, PTDSS1, TBC1D4, AP000777.1, SNHG4, AC009163.7,
IL32, XRCC2, RPL7L1, PTTG1, SKAP1, IDH1-AS1, TPPP, FUCA1, RHEB, SAMTOR, ZNF219, TNFSF9, AC022154.1, SLC39A10, SLC35E1, TCFL5, ENSG00000224324, RPL30, BSCL2, TMEM8B, CCDC14, ZRANB3, AMN1-AS1, FMR1-AS1, C12orf76,
LOC124906209, ZNF596, CCDC66, XKR9, DENR, EIF3B, AC026471.1, ZBTB44-DT, FAM221B, MOSPD1, ZNF790, CDK17, TLR5, CAND1, INPP5F, MAFK, WSCD1, NPC1, TXNRD2, CARM1, SMAD6, TMEM268, RANBP1, CCL1, TMEM87A,
LY6G6C, AC117394.2, AL023803.3, CCDC97, THADA, SCAPER, KIF1C, SGO1, ADD3-AS1, NFU1, DOCK5, TAF11, LACTB2, RABAC1, ENSG00000272933, TOGARAM2, JAKMIP1, ENSG00000276528, PTPRG, GABPB1, SLC60A2-DT, ECSIT, ZNF304, Z82214.1, BRD10,
HSPA5, ALG13, NMB, PSEN1, RASA3, JAKMIP1-DT, FAM66B, PTGES3L, PCDH10, LARP4B-DT, TLR3, C2orf42, YIF1A, MYCBPAP, TEX261, ST6GALNAC4, FDX2, PPOX, E2F6, CNOT10, ILDR2, AL162258.2, PIMREG, SHISA2, HSPBP1,
CORO1C, AP000892.1, ABHD16A, AP3S2, NXT2, TOR1AIP2, TCF3, PTCRA, AC010327.5, LNPEP, ARHGAP15, STUB1-DT, ENSG00000262633, STEEP1, PCDHGA11, UBAP2L, RNF19B, LETMD1, GIMAP1-GIMAP5, ATP11B, AC011445.1, ZNF512, PHF2, PDCD6IP, ZNF225,
RIMOC1, PPP3CC, TMSB4X, MED19, GPS1, RARS2, HMGB3, SNORD3D, LAMTOR5, NFKBIE, CARD8, PDCD6, FYCO1, PSMD13, SPICE1, PGAP6, IL12A, WDR62, MAPK9, KTI12, POLR1F, LRIG1, CCDC3, DCTPP1, COPS8,
TAF1D, AL138831.1, ZBTB7B, RN7SL555P, ENSG00000234663, NSMCE2, BICD1, USHBP1, RNASEK-C17orf49, LOC100288637, TASOR2, PHC1, ZYX, ENSG00000248503, SEMA3B, POC5, C1QL1, DSTN, PNRC1-DT, ENSG00000276805, ATF7-NPFF, MAD2L1BP, NRDC, TMEM160, ENSG00000280671,
ZNF749, LSM10, NEMP2-DT, SPOPL, USP21, JUNB, QTRT2, ITPR2, HIST2H2AA3, ENSG00000267416, STMP1, LOC107985213, HMG20B, HPRT1, ZNF428, INTS9, DMTF1-AS1, DPH7, HCN3, NUP93, TRAF3, SLC33A2, AL139246.5, ZNF587B, ENSG00000225975,
FASTKD5, CXCL3, GANC, SACK1D, SETD2, EPHX2, IKZF3, SLC9A9, NTAN1, COPS6, TRAF6, TAF9B, RANGAP1, ENSG00000260475, DIAPH3, MAP3K7, ACSL1, WDR83OS, ENSG00000224897, SKIL, VSIG10L, SLIRP, UBXN2B, CFLAR-AS1, SCUBE1,
LAMA2, MAPK6, PAM, MSH5, ALG14, EDRF1-DT, ENSG00000260093, CDCA5, MIR4538, KRI1, TUBA1A, DCTN4, CCDC88C, GVQW3, CBX5, EDEM2, GCC1, CBX3, TXN2, MOGS, G6PC3, METAP1, DHRS4L2, POU2F1, BORCS7,
SLC25A19, TTC17, PCGF3-AS1, ACVR2B, ZNHIT1, RNF139-DT, NQO2, MRPL33, NPC2, AC068473.5, ATG9A, ACO2, CHUK, GGH, ENSG00000250222, TCTN3, FOXP1, BCL6, PQBP1, SULT6B1, KPNA1, POP5, NUP205, SSX2IP, CCDC74A
